Organism: Gallus gallus
Source: Gene Ontology annotations
Aspect: biological process
Evidence codes: IEA electronic annotation

Genes annotated directly: involved in, IEA (5):
- CCDC39 (coiled-coil domain containing 39)
- CCDC40 (coiled-coil domain containing 40)
- DNAAF1 (dynein axonemal assembly factor 1)
- NPHP3 (nephrocystin 3)
- ZIC3 (Zic family member 3)

GO term: determination of liver left/right asymmetry
Determination of the asymmetric location of the liver with respect to the left and right halves of the organism.
Identifier: GO:0071910
Parent terms: is a determination of left/right symmetry; part of liver development
